Curated Gene Ontology annotations of one organism
Evidence codes: IPI physical interaction

protein binding (molecular function, GO:0005515)
- tnC4 (EF-hand domain-containing protein): enables, IPI with UniProtKB:Q704P7 PMID:17637342
- tnI1 (Troponin I): enables, IPI with UniProtKB:Q868D4 PMID:17637342

Organism: Lethocerus indicus
